Organism: Homo sapiens
Source: Harmonizome dataset JASPAR Predicted Human Transcription Factor Targets 2025
Set type: transcription factor
Association: target gene-transcription factor associations predicted using known transcription factor binding site motifs
Measurement: association by computational motif search

Genes (2500):
SLC39A13-AS1 DHRSX ZBED1 SPATC1L H4C15 TUBGCP2 H3C7 P2RY8 MC5R UBE2QL1 KRTAP5-11 ZNF667 NPIPA2 PRR20E RNF212 SMIM44 PMEPA1 QSOX2 TXNL4A ARHGAP39 NDUFA11 RNASEH1 SLC25A6 NOP56 ACD
RGS9BP KLK15 POC1B-GALNT4 CHRNE LGALS7B MYBPC3 GSPT1 NUDT1 MRM2 UNC93B1 ADAM9 TM2D2 SLC30A1 RPS6KA2 SLC9A7 FSCN1 RBFA TSPY10 RNASET2 PRDM15 PGGHG ZNF329 DYNLT3 ARL3 SFXN2
AK1 CATSPER1 SLC25A22 EGFL7 MROH6 BLCAP CEP95 MYEOV TMEM256 KRT14 DUSP13B FLII LPAR1 MUC6 NKX6-2 CDK5R2 PANK4 SLC25A37 ARHGAP32 UBE3C TMEM161A MRPL41 CIAO3 DUSP28 KCNH8
ARL16 TIAL1 CD151 ABCD1 GDNF ZFPM1 CXXC1 KCNJ11 H3C13 AHNAK2 SCO2 CNOT3 LYNX1 LYNX1-SLURP2 PPAN-P2RY11 CHMP4B SEMA5A CARD9 SCGB1D1 AFAP1 TAL1 SPATA31C2 SLIT3 NDUFB3 SBK1
KLK5 SEMA6B NAT9 SLC38A12 POC1B THOC2 RNASEH2C MAN1B1 PPA1 UXT RNF24 FBXL8 ZNF200 IGF2R CBFA2T3 LRIG3 POTEI SCML2 GPS1 ARK2C TNF DPEP3 GLIS2 GPRC5B OPN1MW3
UROS NME3 CPAMD8 MORC3 TBXA2R TARBP2 KMT2E TMED1 DUT-AS1 ZNF395 RBM6 ADAMTS13 USP32 PDLIM1 SMOX TRA2A RCOR1 TPRN EME1 ETF1 TOM1L2 DNAAF3 PSMG2 SPIRE1 PARD6A
MYO1E BRD9 TRIP13 CARD19 MAP3K5 CISD3 FAM53A MEGF11 SLC4A1 MYL9 SIVA1 SPG7 ANKRD11 SRRM5 ZNF670 TELO2 CLEC14A RGL2 SMG1 CERS1 SLC6A12 HGS RCC1L GABRE SLC7A2
TAF11L7 DPP7 NUCKS1 TBC1D3G GRPEL1 ZNF768 DQX1 RBSN RPS2 TBC1D9B AMN STPG4 PYDC1 GGTLC3 EDC3 SLC7A14 NANOS3 NOTCH2NLB TMTC4 RNF187 ASMT DAPK3 ZNF367 STX2 KCNMB4
PLCXD1 ALDH3B1 MCCC1 SPNS2 KRT79 LRFN1 ATOSB MYCBP2 WDR27 CT45A8 STRN4 CD302 SRRM4 RGPD2 MMAB GPSM1 TRA2B FERMT1 CPSF1 CCDC169-SOHLH2 IFITM5 ADCY2 MPZ FOSL1 RBX1
TRAP1 TMEM151A VPS35L NSD3 ERCC2 RUVBL1 MINDY4 HYCC2 TTF2 ATP6V1E2 RBM4B PFN3 ATP5PD EPHA10 NEIL2 TCEA2 SIRT7 TK1 AFMID FAM236C PMAIP1 S100A10 IZUMO4 H2BW1 CLEC3A
RPS15A FBXO6 TUBB SCX IL13 MSRB1 MELTF ALG10B MIER2 ZNF703 DOK7 DKK3 POLGARF SLC7A1 HEBP2 ECSCR DCLK1 POMGNT2 INPP5D NPTX1 TCAF2 BCCIP LYAR ZBTB49 VPS26B
CARMIL2 FAM78B SIAH2 PARD3 CHSY1 WDR24 TMPRSS6 MEX3D NLGN2 ZNF850 RPL30 LGI2 ZGPAT MAG PRDM12 RAPGEF5 UBALD1 SH2D5 PTPN1 HYOU1 ZNF385A ADI1 TIMM13 VAV2 SYCP2
FAM217B BAD SLURP1 GOLGA8B NLRP3 H2BC4 SS18L1 TPPP3 ZYX DCAF17 SNED1 EPHB3 USB1 PLCD1 HARBI1 CALY MMACHC RCAN1 IFRD2 ZBTB45 CYP2W1 DPH1 DVL2 AMH KDELR3
GCDH SMUG1 SRSF9 RAB22A DNAAF5 SH2D3A MTFMT PDSS2 PARP6 SNCA SETD2 BRME1 ELOVL1 APPBP2 STAT3 PLIN3 SERF2 MICOS13 UBXN6 NFKBIE HACL2 ZIK1 GLYR1 CRHR2 SLC7A5
GREP1 PNMA5 GPR3 DENND1B FANCA GJB2 PIP4K2B B3GALNT1 PHKA2 RNF149 GAREM1 ANKLE1 XRCC1 TAF11L13 KDELR2 SACK1F ATP5F1D RC3H2 DRC3 ALDH18A1 VWA1 KIF1B CCDC170 ZDHHC20 CYP4V2
CDC42BPB FXYD6-FXYD2 CHST8 OCIAD2 OSBPL1A ZNF146 MRPL19 WNT7B DIRAS1 ZHX3 MAP7D2 SLC35E2B MYL6 GNPDA1 TBL3 ZNF428 SH3RF1 AMDHD1 BEGAIN DMAC2L FGF22 SLC25A29 TNFRSF18 RGS11 ADAMTSL2
AGAP2 RBAK-RBAKDN PPP1R3F MAP3K9 STK10 KCNQ4 NWD2 TMEM115 ALOX15 AKR1B10 VEGFB SEZ6L2 RGMA MOGAT3 UMOD PGBD5 RAP1GAP XBP1 CIMAP3 ANP32E ELL PCDHA4 SRSF1 CRYBG2 CRLS1
TMEM129 PSMG1 RBM15 ADGRG3 GADD45B RNF157 PTK6 ZNRF3 HSPH1 TMEM218 FBXL20 LHX3 ANHX TUBA1A ADAMTS7 GALNS NDUFAB1 ATP2B1 WIPI1 CT45A10 CD74 SUMO2 LRRC27 SRSF4 RIMBP3B
DTD1 SEC61G TBC1D3B PTAR1 PEAK1 TLX2 RAPSN WFDC1 SLC1A2 XPO7 ZBTB18 CD300LB RNF135 RPS29 HNRNPA0 TNFRSF1A CDK13 TRAPPC5 SHISA2 TRPC4 NTAQ1 HHIP PRAMEF4 TYROBP ALPP
C1QC RBM39 XKR8 RPS17 SVIL GPR162 TMEM87B MAGI1 ELF2 NTAN1 POLG2 CCDC186 CACFD1 INAFM2 NEK10 VSX1 CUX1 ZNF557 MBD3L3 MAX SLC2A1 UPP1 GHSR SPTBN1 NANOS2
PRMT5 TRPM5 KCNQ1 RNASE7 SPPL3 PTGER4 RPL22 TANC2 ARID4B UBB BCAN ANP32B NVL ASH1L MSTO1 ATE1 VASH1 MXRA8 TCF7L2 SNX3 FTCD ZNF852 DOK6 MDM4 FMR1NB
ZC3H18 DERL1 P3H4 ZNF853 THOC3 CEACAM5 HDDC3 HRAS TSTD1 PARS2 SPESP1-NOX5 SLC35D4 PRPS2 CYP11B2 HOMER3 TMEM210 RNF44 LMF1 GCSAML SH3BP4 PRKCE MTLN MAF1 GAST RPL31
ZNF556 TOP2B PEDS1 INS-IGF2 INS TRPM1 SGTA OPA3 FYN LHB ASPA MAP4K5 IFT172 SRRD HPS4 SATB2 LDLR CRMP1 SLC25A27 CYP39A1 PIK3AP1 TPST1 MAP3K2 CDH24 FAT1
TMEM52 PRDM10 CAPN12 AURKAIP1 CAPZB EIF4EBP1 STK26 DAND5 DNMT1 ARHGEF15 ZNF787 PDZD4 GGACT PPP1R9B WDR4 NDUFV3 GOPC DDX10 ZNF786 OLA1 ARMC6 PMF1-BGLAP UCKL1 SOX7 OR4F29
OR4F16 SFMBT1 MUC5AC RIOX2 BICD2 TDRD6 CD24 ADAMTS20 KCNG3 MTCL2 SSH3 ACTR3C USP49 ZNF630 PIM2 ZFR2 IRF6 LEP SSR4 PTGES3 DHX36 PRAMEF26 PSMA4 PABPC1 DACT2
MACROD1 CCT6B JARID2 TRIM71 FYCO1 CCDC57 CYBC1 RORA WFS1 STMN1 RSL1D1 PGAM2 WDR64 LHFPL6 KRI1 CROCC2 NID2 ACAD11 SSU72 RIMBP3C RIMBP3 SSBP2 LPCAT3 SYN3 UBXN1
ATP9A IMMP2L SLC7A8 PRDX5 PVALEF NR3C2 GANAB IFI35 NHERF2 GOLGA6D GOLGA6B DHX33 LOXHD1 GLUL GPR152 DCXR YPEL2 PWP1 FOXN1 CPNE7 APOA5 SAMD4B GMFG TIRAP YWHAG
AGTPBP1 POLR3D TPM2 CSNK1G1 UNC13A HSP90AA1 TNFRSF12A SPOCD1 CAPRIN1 CPXM1 STAB1 PEX10 ABHD3 MIB1 CT47A4 CT47A3 CT47A2 CT47A1 CT47A9 CT47A8 CT47A6 CT47A5 CT47A12 CT47A11 CT47A10
PPARG MSL2 ELP5 TMEM175 GAK GRIK5 FNDC5 ANOS1 NPIPA3 BUB1B-PAK6 PRAMEF20 TKTL2 SFT2D1 KRT24 S100A9 THUMPD1 SH2D3C CRTC2 USP33 UBE2W RBM45 MAP2K2 TNFRSF11A MB21D2 RELL1
UPK3A TMPPE GLB1 USP9X SYTL1 NID1 ZNF761 RABL2B LATS1 TFRC PRSS50 FCHSD2 CLPSL1 TMEM120A COMTD1 SPECC1 LRPAP1 ERO1B MAGT1 ACADVL ZNF436 PARK7 SQLE PSMA7 TBC1D3
PFN4 KDSR USP8 WDFY3 LOC102724428 KRTAP16-1 GINS4 MKNK2 MADCAM1 QTGAL SLC8A3 CCZ1B PXK CIC BSDC1 MOAP1 LYSET CHST6 AQP5 FAM78A FGFR1OP2 INTS13 HNRNPD CEP72 LGALS4
FAF1 FBXO30 RNASEH2A TNFRSF14 DUOX1 CA10 COBL CCDC43 PVALB TMEM161B RAB36 SRD5A1 NSUN2 MAP2K3 AP3D1 TXNDC11 BTG1 KRTAP29-1 KANK4 PIGH SPRYD3 GNL1 PAM16 HMX2 CNOT7
YDJC MAB21L1 PLD3 LMBR1 ICAM5 TNIP2 CCNA2 ASCC2 KNDC1 RNF8 TM7SF3 RAB25 GLRX2 ANKRD13B CIMIP2C ITIH5 PRRG4 RPRML EML2 PTPRS NKX2-4 CTRB2 HMGCL EPB42 DCTPP1
SHMT1 LY6H FAM110A EPS8L2 NPY4R2 HCN2 NCAPH2 YBX2 HEATR5A RAB11FIP5 STK24 RNF114 EIF3K DIAPH3 DCST2 DCST1 FA2H TOX3 MUSTN1 SLC75A1 KRT73 PRSS53 PDCD1 UCP2 LRRD1
TEX13B KLF13 RHOD ZNF12 PCGF3 JAK1 KRT9 KCNH2 ARMC7 GNPAT FSAF1 HACD2 RDH13 SCUBE1 ZWILCH PKHD1L1 CHRAC1 CMTM2 DGAT1 CYP4F2 NUTM2B NUTM2A HLA-DQA1 PYCR3 CCDC117
DTNB AIRE MSH2 C3 LRRFIP1 ANKRD44 BID DNMT3A SSBP4 PTPDC1 CD5 KCNC4 TARBP1 TXNDC5 PAFAH1B3 UTF1 CDK5RAP2 DYRK1B ADAMTSL5 NHEJ1 ALDH2 SLC39A5 PIM3 SFR1 TEAD3
HCFC1R1 VCL PPP1R3G MOGAT1 SIRPD RELN L2HGDH KRTAP10-11 AP2S1 HNF1A SPMAP2 TRIM15 CPZ GOLGA3 B3GALNT2 FCRL5 MLLT6 TOX2 MICOS10 ADRA2B NOVA2 NPPC SLC23A1 NKX1-2 MEGF10
HAP1 NPHS1 MTNR1A SLC12A8 GBE1 TPR ODR4 KIAA0753 TXNDC17 WDR44 CCDC9 GSN CCDC152 LILRB4 HBEGF RRM2 UTY FOXRED2 FDXR MLXIP IL3RA BTC NFKBIB ERICH4 POLR2J3
CACNB4 MUC5B PRDM13 NPR1 SKI TMCC3 APCDD1L CD300E CTDSP2 SRMS MARCKSL1 EEF2 JMJD4 FGF23 FLVCR1 KMT2D MAPRE1 PYGO1 LARP6 ANKRD9 MRC2 CYS1 NFAM1 CDC25C GATA5
CCN5 PHB2 PCBP1 TRIM3 HOXA1 CAMTA2 NTNG2 SLC25A2 DAB2IP CSAD TOMM5 STN1 SRRT SMIM35 UBTD1 COPB1 TTLL1 RBPMS2 RUNX1T1 LYSMD1 TUBGCP6 NBPF10 ALDH16A1 PRSS12 TTC16
DMRTC1B MEGF8 CARD10 ABHD15 GSR APOBEC3F DIPK1C ELOF1 RCC2 PIERCE1 TMEM263 SUPT3H SPSB4 GPR160 LCN8 MAP6D1 PLPP5 TSACC SSU72L1 PPP3CA CFAP20 PIGQ NHLRC4 GRINA DZIP1
GGPS1 HRK TAF6L MYO18A L1CAM STK32A NARS1 PPIC LZTR1 FZR1 CERS2 CPT1B FUT7 CRTAC1 ST20-MTHFS PRDM7 MRGPRG USH1C TSPAN14 ELL3 WDR54 F2RL3 CCDC137 FUCA2 TNNT3
PIP5K1A CPOX DDTL MRI1 RBPJL DCTN1 RP9 BBS9 TCF3 XRCC4 TMEM167A ELMOD1 USP51 PDZRN3 LTF PPP1R1B AKT3 TAF11L6 TAF11L3 TAF11L4 UBE2S IQANK1 MPP3 REXO4 PACSIN1
TMEM185B CCT8 MTRF1 ARRDC2 ZCCHC24 USP29 FAM219A FCN1 KCP VDAC2 CC2D1A MIDN CDK17 CENPS-CORT RAD17 AK6 ERC2 TREM2 SLC49A4 PSMB9 PLEC RAB28 MAGEA3 ESCO1 SEPTIN1
RAX2 RPRM INF2 LRFN5 DCAF5 PTGER1 SHPRH TUBA1C GRID1 CDK7 LDHAL6A CACNG4 HUS1B YTHDC1 ST3GAL1 FBXL3 ABCB6 PPP1CC CSTL1 OTUD7A CIPC PRKAR1B LITAFD RCVRN DYNLT2B
FXYD3 CACNB1 ACYP2 TBC1D3I GNG12 SPDYE2 CEP152 AGPAT4 CDKN2AIP LMNTD2 EPX DLG1 ACOT11 CTDSPL2 ASS1 UPK1A PDGFA DMXL2 OSBPL3 NRXN2 ICE2 PAQR4 CTDSP1 TNS1 FGF3
FKBP11 LTC4S RGS12 PAXIP1 MTA2 PKP3 PSMB3 PCGF2 ACOXL TMEM68 LIN9 TCIRG1 DALRD3 ZNF337 KMT2B IRX6 POLD2 REPS1 SOX30 GTPBP3 ANO8 GALK1 GET4 RNF216 FNIP2
DVL1 MATCAP2 AFDN PARP2 SLC35A2 DESI2 PRKACB SP4 SOX12 TMED7-TICAM2 BNIP5 DYNC1LI2 LSP1 KRABD4 OR1I1 SYNC CRYL1 A2ML1 TRAF1 TBL1Y PEPD UBE2N WDR86 DAG1 MSL3B
MAT2A SMTNL1 ANKRD34B ZNF860 HOXA13 UHRF1 HHAT TNNI3 HIRA ZC3H4 TSPAN2 CWC22 SRSF6 SETD5 SAXO2 EFL1 CATSPERT RHOT2 RCL1 ITSN2 TFR2 ANKRD30BL EPOP TBCD DUSP22
ASCC3 SEPTIN11 MED4 APOL4 PLCH1 TLDC2 CBR1 TMCC1 EEF1AKMT4-ECE2 TEX30 SLC25A21 SCN4B COASY INTU HOXD1 SEC61B PLSCR4 KRT13 C1QTNF12 KMT5B FADS6 CAMKK2 ARL17B AHSG BRIP1
PROCA1 KLK6 PGA3 CFAP100 TFCP2L1 LYSMD4 STK32C POMK TSNAXIP1 RANBP10 FBXO45 ALOX12 ABCB10 ALG8 EXPH5 IDUA LOC102724560 NSMF PRDM2 SMIM15 FUT2 ANKRD34C MTHFR SMARCD1 ARL5A
LDB2 BHLHE41 NLRC4 USP54 UNC119B SLC49A3 PLEKHG6 ZSCAN10 ZDHHC1 CLEC18C SLC36A4 HID1 PLA2G2C PCNT DCBLD1 CT45A7 ZCCHC12 MORN2 DHX57 CACNA1S TOR1AIP2 TYMS AGPAT3 POTEG STOX2
DYNLL1 BRD3OS RIPPLY3 MANEAL SPNS1 CPSF3 PHKG1 WDR90 AUNIP ZNF513 PPID ARSF KDM1B TPMT MOCS2 OTULINL ZNF250 PLA2G2F LRR1 COA3 TLR5 ARRDC5 HSPA4L HEBP1 RBM14-RBM4
NR2E3 LY75-CD302 SPCS1 AHCY PTGIS NOLC1 RXFP4 MRLN RHOC LARP4 FOXP4 SLC6A20 CRYGN BOD1 ADAM10 YY1AP1 AAGAB ZMAT3 FAM47E-STBD1 PLA2G4F NRDC SCARF2 COL5A3 SLC2A4 PPP1R2B
PHF7 PSMB8 PKLR TMEM235 GLI4 CDC42EP5 S100A1 BORCS8 PLA2G12A RFPL3 RPS27A FAM174C CSTB PCSK7 USP9Y GP6 LONP1 RAB4A-AS1 GH2 FOXL3 ICMT KRABD3 CCL22 FSTL3 MMP11
PLCB2 TMEM275 FAM124A ABHD1 ATG16L1 SFSWAP MMRN2 NCKAP1 THOC7 CRAT SLC35E1 TRMU LPAR3 GAS7 MUL1 ITGAE NCOA1 NNAT LARS1 CARM1 CGB8 CGB3 LRRC8E BBC3 STK33
MBOAT2 PCID2 KYAT1 NACC2 USP39 FST PHPT1 GABARAPL2 LRPPRC GGT6 KCNN4 UFSP1 PDZD8 CDK6 OSR2 IFT70B VPS33A IL3 KIF13B ARL10 TH DHRS4L2 HNRNPR WNT3A DLL1
CIBAR2 EEFSEC ZBTB39 CLIP2 RTL10 ZNF784 IGFBPL1 BPNT2 PRDM5 LRFN2 KRTAP3-3 EXD3 NOXA1 KCNK17 TNNI2 FKBP10 ITM2C PCBP3 SYTL4 CTSD RAB5B CEP164 LAMB3 KRT17 LMO1
PCED1B PALD1 MRPS30 CCDC9B FOXO3B PMPCA ENTR1 GPR68 PNMA6F ERCC6L CDC50A CSNK1G2 SPATA25 AGPAT1 CRELD1 POLR3H BAK1 PSMG3 CEP83 VASN SLC38A2 ECE1 RHBDD3 UPF1 ITPR2
TMEM91 SPAG11A BICDL2 UBALD2 FOXO1 TSPAN6 DLL3 SDHD TIMM8B TTK CCDC158 MYH3 ZDHHC6 HTRA2 CFAP298 CFAP298-TCP10L CALCOCO2 NRP1 EIF4G3 PTGES2 HAO1 TRIM25 LMBR1L OAT GAL3ST3
S1PR2 KRT76 ABHD14A PGPEP1L ASB16 POM121C PGM1 CCDC169 PRKAA1 PGF TAF5 RTP4 MDC1 GH1 KIN ATP5F1C SETX RNF11 PEX6 ETHE1 PSEN1 WWP1 ZNF791 MFSD6L NRG3
CCDC194 LRRC61 NECAB3 LRRC3C STK11 CYFIP1 PDZK1 MOB3A MRPS23 GCSH B3GNT2 SUGP2 ZDHHC5 GNG13 CHTF8 DERPC TEX9 NDUFA5 SDHB CDCA8 B4GALT4 MAGEB2 FRA10AC1 CBY2 SNTA1
NLRX1 CYP4A11 JCAD ELOVL5 TFAM KATNB1 CFAP73 MIGA2 S1PR5 DUSP8 REV1 TTC9 PRKCSH GTF2F1 LCP2 MIOS GADD45GIP1 ENOX2 RNF169 TNFRSF4 LIMK1 CD58 SLC29A1 DNAJC27 SERPINA1
UGT1A10 ZNF524 F8A1 F8A2 SPIRE2 CT47A7 CT47B1 SF3A3 OLFM2 KLF1 OAZ1 RRS1 PPP2R2D HR CDC37 RABGGTB CYP11B1 OR51S1 TARS2 HS3ST6 ANKRD42-DT CTRC MEX3B RBM26 CKAP5
AQP2 SEPSECS TMEM131 LCN10 CHCT1 CATSPERZ PLD4 KLHL25 QRICH1 BTG3 TXNRD2 ZNF606 CLEC4F ANXA5 CDON SOCS6 ATXN2L LRCH1 FBXL19 KLF16 TPTE2 EVC2 MYD88 RICTOR COQ3
KRT71 CTXN1 KRT75 CELA1 FHAD1 CABP4 DPPA5 RSPH3 NLRP6 LSM14A TGFB1I1 PYCR2 NUDT3 EIF3M CCNL2 NOL12 TLE2 GGA2 ZNF639 RNF31 KRTAP10-10 DCP1B COPS9 CCR7 CERS3
SCAI TDRP TRAF3 ZAR1L CLMN RGS17 ZMYND8 ATG13 KRT1 EEF1D LIME1 MKNK1 MOB3C PKM SIGLEC16 IDH3G DBX2 FOXI3 CDT1 PIEZO1 ZC3HAV1L COL9A3 SBK2 TP53RK IZUMO1
UBQLNL TIPRL RNASE1 NKX3-2 PPM1N SUPT20H KDM5B FAHD2A APOBEC3B NTN5 FAM9A CKM SLC2A10 SPATA31A3 TYSND1 CENPB YWHAB INSL3 SLC25A35 ECHDC3 UBE2D1 FAM90A15 FAM90A20 FAM90A5 FAM90A13
FAM90A14 FAM90A3 SEMA4B LGALS1 FRMPD1 COL2A1 ST8SIA6 PLPP2 PRSS36 ZNF684 SMIM39 AVPR2 WDR37 HSPG2 SCN11A ZNF83 ANKRD33 ACER1 CHTF18 CHRNA3 B3GNT8 EZHIP DAGLB CBLN1 YME1L1
ECI1 TRABD ELOVL6 ASB7 PABPC4 NOG SNX33 WDR18 ING3 GFI1 FAM178B GATA1 STPG3 AKR7A2 SLC66A1 TSPY2 CHLSN MED12L NACC1 IFFO1 RIPK2 SYT7 RALA AGPS NFE2L2
HELZ TIFAB NUP85 ANXA11 NDUFAF4 SPARCL1 TKT SNAI1 CREG1 PIGA GARIN1A FAM32A PDS5A GLCE CCM2 MTA1 TMEM204 FAAP24 RRN3 FAM161A TCTA MRPL51 NCAPD2 SORBS1 FAM20C
BLOC1S5 TMEM223 HSPA6 MUC1 TIPE1 DNAAF9 CISD1 TCEANC DACH2 KCNQ2 ASIC3 ARHGEF3 SSUH2 OR2W1 ZNF44 TDRD9 ATP5MJ CHCHD4 TMEM43 PKP1 SBF1 LOC102724652 LDOC1 NAP1L1 SLC5A5
AKNAD1 CLCC1 ANKRD36B PANO1 OTUD5 MPC1 EWSR1 MYO5B AOAH KLHL3 MYH11 CNKSR1 FANK1 DHX32 NUDT19 SLC19A1 KHSRP ARL4C LLPH PANK3 LIF SHISA5 ZC3H8 ZSCAN1 VLDLR
MCRIP2 SPATA3 OMA1 CDK10 PKD1 RNF208 SYT10 LAMP2 CLDN4 CCNI2 AHSA1 VIPAS39 STX1A LTBP3 MAGI3 WDR20 MUTYH SOCS5 MCEMP1 POGLUT3 MRTO4 EMC1 SIGLEC11 FILIP1L RANBP1
TTR FKBP15 SLC31A1 TLK1 ARFGAP3 UPK3B P2RX6 RSAD2 KCNH4 PITPNB PRTN3 ADM LDHD PRKAR2A N4BP1 FBRS CD300C TGIF1 ZNF280D SH3GL2 PARD6B IPMK IL17RB KRTAP5-3 SH3BP2
HBQ1 TP53I11 SRPRB HNRNPH3 YPEL4 ZFYVE1 ARL14 ARRB2 SIGLEC12 INMT PECR KCNA7 SPATA1 ARFGAP2 PSKH1 DBN1 SPIB FXYD7 CAPN5 B4GALNT4 MTUS1 CPA4 TOM1L1 TUBB4B MAGEA8
ROCK1 PAQR7 NEMP1 PTTG1IP SPATA32 DHX35 HEATR4 DLL4 TMCO4 ULK3 KCTD7 POU5F1 EML5 CCDC122 ASTL ARF1 APOC2 GALP ENSA MUC4 FBRSL1 HCAR1 DTD2 TRIM7 BNC1
OR6S1 LYPD6B CSRNP1 ASAP1 FCN3 FBXL15 TLE3 HSP90AB1 PLPP6 RAD51D FNDC8 LENEP CHN1 RASL11B CARS1 RPS13 SLC32A1 NEURL1 UBE2Q2 SLC38A7 IL36A POFUT2 DEFB136 LHFPL3 PHYKPL
MSLN DDX47 NKAIN3 C1QL4 ZNF91 THPO PNCK PDZD2 CCNE1 GTF3C5 NAGPA ZNF816-ZNF321P WASF1 CDC40 ZNF816 SFTPA2 C2CD2 CENPM SMIM45 PPP6R2 SELENON NAAA MCF2L2 NME6 GRB2
SLC12A6 NPS SDCCAG8 KCNK4 SERINC5 SLC25A47 ACBD3 MICU2 DLGAP5 GPR63 MASP1 TREX1 TUBA4B L3MBTL4 DNAJC8 CDH17 RAMP2 KRT3 PRMT6 SH3BP1 JPH1 DNAJC21 STUB1 TNPO2 RPL6
OR2T4 LRRC37A2 PIP5K1C ABCG5 TENT4B SORT1 BCDIN3D SLC34A3 TPK1 NGF AKT1S1 CALR LETMD1 RTN2 OR2Z1 TLE4 SLC14A2 SMPD3 TCFL5 APOC3 MARCHF8 HDAC5 FAIM ZNF260 METTL8
ZNF490 TOX4 FIRRM PARP1 RHOA TUT1 SSH1 WASHC1 PDCD6 PYCR1 HADHA NUDT6 AFG2A GJD3 KIF26A DCTN5 PALB2 SLC30A3 DNAJC5G CD28 FAM81A KRT86 EIF5 SIGMAR1 FAM184B
HBA1 HBA2 IQCC IFT70A ALS2CL ATP2C2 QPCTL PROC WDR31 MIPEP KANK2 MYL3 ZMYM1 ZMYM6 NR0B2 LRRC23 ABL2 FAM135B SMU1 ZNF160 VSIG2 MTPN TMEM276-ZFTRAF1 PLXNC1 NFE2L1
PDF SHARPIN TMEM205 GPR161 GOLGA8S EIF4G2 OR14C36 KIF1A PROZ MAN2B1 WDR83 TSPAN5 BCLAF1 RILPL1 FLOT2 ALAS1 APOBEC3D NAPSA SSX2IP CEBPG TASP1 ST3GAL2 COL8A1 EXOC1 SNAP29
PACSIN2 HYAL3 NAA80 SOX18 ASB1 FAM25G TPTE ACAA2 EXTL1 SLC12A4 CCDC33 ANKRD60 CTTNBP2 HSD11B1L SZT2 MED8 ASB8 ENO3 INHBB ACAD9 SELENOS TIAM2 SAMD4A ZNF550 SPPL2A
WAS GPR139 ADRA1A ALS2 CDKN2D BCKDK RPS27L RIDA RNF38 TMBIM1 TMEM38B SYT17 OR4F21 ARID5B AUTS2 SYNGR1 RUFY2 APLF LMNB2 ZSWIM3 TFE3 FPGT-TNNI3K ARSJ PPP1R15B FLNA
PAWR PGA4 PGA5 ZBTB37 ZNF141 SPTY2D1 WWC1 ADNP2 MEI1 TSC1 DSTYK ANKRD27 TAX1BP3 CAMK2G MCOLN2 ACADL ERCC6 JMJD8 ZBTB7C ZNF358 UBA7 NCKAP1L COMMD3-BMI1 NAP1L4 RAB40C
SUMO4 ZNF438 FARSA SLC22A11 CCDC183 OTUD3 AFAP1L2 BCAP31 SLC33A1 LCMT2 PYDC2 SCYGR8 PSMD13 SIRT3 KRTAP10-4 RPS19 MBOAT7 TSPYL5 ZPBP2 CMYA5 IL16 SND1 LYPD8 UBL3 DLGAP3
TRIM35 REELD1 WFIKKN1 SLC33A2 HS6ST1 SERTAD1 PHF19 ANXA6 STIL EHBP1 FZD9 NUDT4B SMURF2 TLN2 SMCO2 FOXO6 GRK5 PILRA SFXN4 MMP17 STOML2 SLC2A9 FCGBP PITPNC1 NFIL3
MMD ZNF433 DUSP12 NKX2-8 SS18 TMPRSS4 HSF1 BOP1 CACNA1H RSBN1 NTHL1 RPL36 EIF3C ELFN2 WNT10A FASTK ATP2B4 PTPRA SLC35B4 TRIM69 TLE6 LIN7B IL17F HSPE1 HIBADH
FUBP3 GBP6 MEF2A CFL2 MAGEC1 MAFF AMER2 KRT8 CCDC88C GPR151 CIMAP1D EMG1 MEAF6 CNOT6 GTF2B BLTP3B PKMYT1 POLR2E CARNMT1 TENT5A NGRN FAM110D GRIK1 ECM1 UFSP2
CFAP96 RMND1 S100A6 CCNB2 SEL1L3 TEKT4 ZNF740 RIBC2 SMC1B CABYR ADCK2 TNNI1 THAP1 CSP2 MEPE P3R3URF LNCEGFL7OS RPL3L OXR1 TPM4 NUTF2 CASP3 JAZF1 DCAF12 CDH9
SEC22C ZNHIT6 SLC38A5 EBF3 ZSWIM6 ATP8A2 CCDC187 PRNP OR5H1 ARHGAP27 PRDX2 USF2 APOBEC3G ARHGEF16 CTPS2 CLN6 VTI1B INAFM1 EYA4 DNASE2 ACTN3 ZDHHC24 ALDH3B2 GRK3 PSME4
LARP7 ZGRF1 SCGB2A2 RPH3AL CISH MRTFB ARHGAP35 PTPN23 CHRNA2 MMS22L PRAMEF6 OTULIN-DT YIPF2 TIMM29 CYYR1 GPX3 TPSG1 ZNF714 SAMD3 TMEM200A ACAP2 TCF7 WDR43 TERB1 AXIN1
AMZ1 PKIG SSU72L4 PISD NIPAL3 ANKRD29 CAGE1 RIOK1 ZNF124 RRAD SLC7A4 SFRP5 GPR25 PI15 NTN3 UBAP2 PIH1D1 PLEKHJ1 SERPINB6 MEIS3 DKK1 ZNF48 PHKA1 GALNT18 KAT2A
ZNF511-PRAP1 ZNF785 ZNF181 HMGN1 HNRNPAB SHISAL2B MS4A7 MS4A14 RHPN1 SMCO4 SPDYE2B SPDYE1 EZR COX6B2 NANOS1 CTNNA3 ZNF671 GLYAT CST2 SERBP1 RETSAT LSM14B LRTOMT LRRC51 CIMAP2
TBC1D3L HGFAC CAPN13 PDLIM3 PEX2 IGLL5 NDUFC2-KCTD14 IGSF9B RGCC EPHX1 CCDC8 HRH3 DNAJA3 PAMR1 GMIP DCAF1 GRID2IP RAX PNMA6A MAGEA9 TRIM14 MANF EGFL8 DCHS2 COL4A1
YTHDF2 GPT RAB3A RBFOX2 ENKD1 GRB7 S100A5 ALPK3 METTL24 TTC39B ANKRD33B TMEM51 RPGRIP1 SPDEF SNAI3 LGALS9 PLIN5 BRAT1 KCNJ4 ZNF316 AVPR1B SPDYE10 KCNK5 STRN ILF3
SLC25A39 NGB SLC6A9 RAPGEF1 CNTN3 MAPK15 MAN1A1 GIPC1 GRHL3 POLE2 ZBTB12 CDC7 KRT19 ACTL7B HARS1 ZFYVE28 CFAP99 VCY TBCEL LINC02854 PKN2 NAA35 POLR1F PIRT ELMOD3
RIIAD1 LOXL4 MSANTD4 RASA4 EFNA3 RASA4B IBA57 HACE1 RNF152 TRPV4 DACT3 LRIG1 DEGS2 OLFML2A LRRC56 TNFRSF21 DDX27 PDRG1 ADGRE5 SHLD2 CIAO1 TMEM127 CDH15 SOX3 ATOH7

Gene list: GLI3
GLI family zinc finger 3. This gene encodes a protein which belongs to the C2H2-type zinc finger proteins subclass of the Gli family. They are characterized as DNA-binding transcription factors and are mediators of Sonic hedgehog (Shh) signaling. The protein encoded by this gene localizes in the cytoplasm and activates patched Drosophila homolog (PTCH) gene expression. It is also thought to play a role during embryogenesis. Mutations in this gene have been associated with several diseases, including Greig cephalopolysyndactyly syndrome, Pallister-Hall syndrome, preaxial polydactyly type IV, and postaxial polydactyly types A1 and B. [provided by RefSeq, Jul 2008] (NCBI Entrez Gene Database, 2737)
Link: https://ncbi.nlm.nih.gov/gene/2737
